microRNA set: GO0060484 lung associated mesenchyme development
Species: Rattus norvegicus
Database: miEAA, miRWalk GO mature

microRNAs (2):
rno-miR-214-3p rno-miR-494-3p
